OCRIPLASMIN
Homo sapiens, DGIdb

Targets (38):
- COL11A1 (collagen type XI alpha 1 chain): cleavage; ChEMBL
- COL11A2 (collagen type XI alpha 2 chain): cleavage; ChEMBL
- COL15A1 (collagen type XV alpha 1 chain): cleavage; ChEMBL
- COL18A1 (collagen type XVIII alpha 1 chain): cleavage; ChEMBL
- COL1A1 (collagen type I alpha 1 chain): cleavage; ChEMBL
- COL1A2 (collagen type I alpha 2 chain): cleavage; ChEMBL
- COL24A1 (collagen type XXIV alpha 1 chain): cleavage; ChEMBL
- COL27A1 (collagen type XXVII alpha 1 chain): cleavage; ChEMBL
- COL28A1 (collagen type XXVIII alpha 1 chain): cleavage; ChEMBL
- COL2A1 (collagen type II alpha 1 chain): cleavage; ChEMBL
- COL3A1 (collagen type III alpha 1 chain): cleavage; ChEMBL
- COL4A1 (collagen type IV alpha 1 chain): cleavage; ChEMBL
- COL4A2 (collagen type IV alpha 2 chain): cleavage; ChEMBL
- COL4A3 (collagen type IV alpha 3 chain): cleavage; ChEMBL
- COL4A4 (collagen type IV alpha 4 chain): cleavage; ChEMBL
- COL4A5 (collagen type IV alpha 5 chain): cleavage; ChEMBL
- COL4A6 (collagen type IV alpha 6 chain): cleavage; ChEMBL
- COL5A1 (collagen type V alpha 1 chain): cleavage; ChEMBL
- COL5A2 (collagen type V alpha 2 chain): cleavage; ChEMBL
- COL5A3 (collagen type V alpha 3 chain): cleavage; ChEMBL
- COL6A1 (collagen type VI alpha 1 chain): cleavage; ChEMBL
- COL6A2 (collagen type VI alpha 2 chain): cleavage; ChEMBL
- COL6A3 (collagen type VI alpha 3 chain): cleavage; ChEMBL
- COL6A5 (collagen type VI alpha 5 chain): cleavage; ChEMBL
- COL6A6 (collagen type VI alpha 6 chain): cleavage; ChEMBL
- FN1 (fibronectin 1): cleavage; ChEMBL, TTD
- LAMA1 (laminin subunit alpha 1): cleavage; ChEMBL
- LAMA2 (laminin subunit alpha 2): cleavage; ChEMBL
- LAMA3 (laminin subunit alpha 3): cleavage; ChEMBL
- LAMA4 (laminin subunit alpha 4): cleavage; ChEMBL
- LAMA5 (laminin subunit alpha 5): cleavage; ChEMBL
- LAMB1 (laminin subunit beta 1): cleavage; ChEMBL
- LAMB2 (laminin subunit beta 2): cleavage; ChEMBL
- LAMB3 (laminin subunit beta 3): cleavage; ChEMBL
- LAMB4 (laminin subunit beta 4): cleavage; ChEMBL
- LAMC1 (laminin subunit gamma 1): cleavage; ChEMBL
- LAMC2 (laminin subunit gamma 2): cleavage; ChEMBL
- LAMC3 (laminin subunit gamma 3): cleavage; ChEMBL
